Transcription factor: ZBTB49 (zinc finger and BTB domain containing 49)
Species: Homo sapiens
Database: ChEA3 tissue library, heart
Content: genes co-expressed with the factor in samples of this tissue

Co-expressed genes (300):
KANSL2, POLR3F, RNF34, POLR3C, ANAPC7, WDR53, ZDHHC6, SLC25A44, PIP5K1A, ZSCAN16, ZNF155, WDR20, RNF4, DUSP11, BRAP, UNC50, PSTK, EIF2S1, CSRNP2, ZNF35, EIF4G2, EIF2B1, ZKSCAN4, FAIM, HEATR6,
RIOK1, ACTL6A, UTP14A, ZNF473, STAU1, YAE1, RP4-756H11.5, VIPAS39, TAF9, POLR3B, NIPA2, PIGC, LTV1, ELOF1, HAT1, FASTKD3, ZBTB2, POM121C, PDSS1, ZSCAN9, MED20, NSUN2, ALG8, NKRF, DDX20,
AREL1, MRM2, MED30, DCLRE1B, ZDHHC13, MED1, ZSCAN22, CWC25, DDX55, ETV3, CDC23, WDCP, YTHDF1, DDX47, HACL1, ZSCAN21, ASF1A, PCGF6, TSR1, POLR1C, SLBP, TBP, DDX18, PPP1R10, GTF2B,
BRPF3, RIMOC1, URB2, SLC35B4, PIGU, TASP1, MTMR2, AAAS, TTC27, RRAGB, DERA, NOP2, TTI1, RNF38, GORAB, PLAA, DUSP12, UBIAD1, FCF1P2, ZNF317, POLE3, CCDC77, SERTAD2, SP1, NUP188,
CFAP298, ZSCAN26, ZSCAN25, PHAF1, DESI2, JADE3, ZNF134, NUP153, CASP2, USP7, RNF111, OSGEP, SENP1, ZSWIM6, MIS12, CSNK2A2, USP14, CHAMP1, LSM12, MTNAP1, RHOA, ZNF416, ENOPH1, TMBIM6, TIMM10B,
FAM120B, BAZ1B, CSE1L, NEMP1, SAP130, SSBP1, RAB2B, POM121, SRSF2, TFG, KMT5A, ZNF16, PRPS1P2, SMG8, PSME3IP1, ETF1, ZNHIT6, LUZP1, LSM14A, C10orf88, MAT2A, ELAC1, XPO7, AATF, ASTE1,
DDX42, PGBD1, DYNLL1, HMGXB4, TRMO, CTCF, CRKL, MGME1, PLEKHA8P1, UTP25, PITHD1, M6PR, BUD13, NIP7, SPRED2, ATG3, ZW10, POLR2D, TRIT1, PEX12, RARS2, DCAF1, DCLRE1A, RCOR1, RFC5,
FBXO34, AFG2B, ASNSD1, BTF3L4, APTX, EXOSC10, CREB3L2, RPA2, MED17, CTNND1, MAK16, POLG2, PRORP, DHFRP1, KATNA1, CMAS, TDG, DHX8, KLHL20, DCAKD, DPAGT1, OSCP1, RFC3, NOL8, CRY1,
ZNF746, TMX2, PSMG2, KIAA0753, COPS7B, CLP1, OXSR1, METTL18, TSEN15, ATP6V0A2, SLC7A6OS, GMPR2, BAG5, POLR2B, BRD8, ETV6, ERMARD, PDCL3, POP1, PPP4R3A, PSMD1, AIRIM, CCDC6, STK35, VPS39,
MRPL18, NUP85, BPNT2, MED14, WDR75, SNX5, NARS1, DRC2, GOLPH3, TOPBP1, GPATCH4, GOLGA7, INTS14, WDR5B, NCOA5, MFAP1, RNF216, DERL2, N4BP1, RTCB, RPRD2, SUPT7L, CCNJ, TRIM5, EPC2,
SLC30A1, C4orf46, SEC61A2, HARS1, DDX52, GDI2, TMEM184C, SNX12, TRIAP1, IFT43, RP5-864K19.6, PDZD11, SDAD1, TLK2, PRIM1, RFXAP, SENP2, QSOX2, TULP3, RP11-62J1.3, SPAG1, NUP50, ING3, RBM12, DDX31,
CEP89, CRNKL1, ZBTB39, LSM12P1, ABRAXAS2, ZNF92, MARS1, GS1-124K5.12, CUL2, NECAP1, DDIAS, CLK2, STRADA, PRDM4, C2orf42, STRAP, FARP2, SRSF3, TEFM, NUP155, PTRH2, PPP4R1, ZMYM5, UTP4, TGFBRAP1
